GO term: regulation of RNA export from nucleus
Species: Mus musculus
Database: Gene Ontology annotations
Description: Any process that modulates the frequency, rate or extent of the directed movement of RNA from the nucleus to the cytoplasm.
Identifier: GO:0046831
Synonyms: regulation of RNA export from cell nucleus; regulation of RNA export out of nucleus; regulation of RNA transport from nucleus to cytoplasm; regulation of RNA-nucleus export
Parent terms: is a regulation of nucleobase-containing compound transport; is a regulation of nucleocytoplasmic transport
Regulates: regulates RNA export from nucleus
Child terms with annotated genes: regulation of mRNA export from nucleus (9); negative regulation of RNA export from nucleus (4); positive regulation of RNA export from nucleus (5)
Aspect: biological process
Evidence codes: IDA direct assay

Genes annotated directly (1):
- Khdrbs1 (KH domain containing, RNA binding, signal transduction associated 1): acts upstream of or within, IDA PMID:12496368

Further genes annotated to more specific terms (17):
Iws1, Dhx9, Alkbh5, Ddx39a, Akap8l, Nrde2, Setd2, Wnk1, Thoc2, Thoc5, Ranbp2, Nup153, Hhex, Ncbp2, Cpsf6, Tpr, Nsun2
